Organism: Drosophila melanogaster
Source: Gene Ontology annotations
Aspect: molecular function
Evidence codes: IBA biological aspect of ancestor; IEA electronic annotation; ISS sequence or structural similarity

Genes annotated directly (4):
- CG18596 (uncharacterized protein): enables, IEA; IBA
- CG1074 (uncharacterized protein): enables, IEA
- Trm7-34: enables, ISS
- Trm1: enables, IEA

Further genes annotated to more specific terms (5):
CG14618, CG32281, CG4045, rswl, Trm7-32

GO term: tRNA (guanine) methyltransferase activity
Catalysis of the reaction: S-adenosyl-L-methionine + guanosine in tRNA = S-adenosyl-L-homocysteine + tRNA containing methylguanine.
Identifier: GO:0016423
Synonyms: tRNA (guanosine) methyltransferase activity
Parent terms: is a tRNA methyltransferase activity; is a S-adenosylmethionine-dependent methyltransferase activity
Child terms with annotated genes: tRNA (guanine(46)-N7)-methyltransferase activity (1); tRNA (guanosine(9)-N1)-methyltransferase activity (2); tRNA (guanine(37)-N1)-methyltransferase activity (1); tRNA (guanosine(34)-2'-O-ribose)-methyltransferase activity (2); tRNA (guanine(18)-2'-O-ribose)-methyltransferase activity (1); tRNA (guanine(10)-N2)-methyltransferase activity (1); tRNA (guanine(26)-N2)-dimethyltransferase activity (1)
